Organism: Mus musculus (genes given as human orthologs)
Source: Harmonizome dataset MPO Gene-Phenotype Associations
Set type: phenotype
Association: gene-phenotype associations from phenotyping studies of knockout mice
Measurement: association by various assays depending on phenotype

Genes (54):
- ASCL1 (achaete-scute family bHLH transcription factor 1)
- ATOH1 (atonal bHLH transcription factor 1)
- BBS1 (Bardet-Biedl syndrome 1)
- CDKN1A (cyclin dependent kinase inhibitor 1A)
- CDON (cell adhesion associated, oncogene regulated)
- CFL1 (cofilin 1)
- CHD7 (chromodomain helicase DNA binding protein 7)
- CNR1 (cannabinoid receptor 1)
- CRMP1 (collapsin response mediator protein 1)
- CUX2 (cut like homeobox 2)
- DGCR8 (DGCR8 microprocessor complex subunit)
- DMRTA2 (DMRT like family A2)
- FERD3L (Fer3 like bHLH transcription factor)
- FMR1 (fragile X messenger ribonucleoprotein 1)
- FOXG1 (forkhead box G1)
- GAP43 (growth associated protein 43)
- GDPD5 (glycerophosphodiester phosphodiesterase domain containing 5)
- GFRA3 (GDNF family receptor alpha 3)
- GNB1 (G protein subunit beta 1)
- GPR37L1 (G protein-coupled receptor 37 like 1)
- HLTF (helicase like transcription factor)
- HPRT1 (hypoxanthine phosphoribosyltransferase 1)
- ID2 (inhibitor of DNA binding 2)
- KDM2B (lysine demethylase 2B)
- KIF20B (kinesin family member 20B)
- KIF26A (kinesin family member 26A)
- LHX5 (LIM homeobox 5)
- LLGL1 (LLGL scribble cell polarity complex component 1)
- LMNB1 (lamin B1)
- LMNB2 (lamin B2)
- MCPH1 (microcephalin 1)
- MIR34A (microRNA 34a)
- NCOR2 (nuclear receptor corepressor 2)
- NEIL3 (nei like DNA glycosylase 3)
- NEUROG2 (neurogenin 2)
- NOS3 (nitric oxide synthase 3)
- NR2E1 (nuclear receptor subfamily 2 group E member 1)
- PAX6 (paired box 6)
- PHOX2B (paired like homeobox 2B)
- PRKAB1 (protein kinase AMP-activated non-catalytic subunit beta 1)
- PRNP (prion protein (Kanno blood group))
- PSEN1 (presenilin 1)
- PURA (purine rich element binding protein A)
- RBL1 (RB transcriptional corepressor like 1)
- SMARCA1 (SNF2 related chromatin remodeling ATPase 1)
- SMARCC2 (SWI/SNF related BAF chromatin remodeling complex subunit C2)
- SOX11 (SRY-box transcription factor 11)
- TDO2 (tryptophan 2,3-dioxygenase)
- TERT (telomerase reverse transcriptase)
- TET1 (tet methylcytosine dioxygenase 1)
- TP53BP2 (tumor protein p53 binding protein 2)
- TRPV1 (transient receptor potential cation channel subfamily V member 1)
- TUBB2B (tubulin beta 2B class IIb)
- ZBTB18 (zinc finger and BTB domain containing 18)

Set: abnormal neuronal precursor proliferation
any anomaly in the ability of a neuroblast population to undergo rapid expansion by cell division (Mammalian Phenotype Ontology, MP_0004948)
Link: http://www.informatics.jax.org/searches/Phat.cgi?id=MP:0004948
